Relations of Homo sapiens NTRK1 in curated interaction databases, through Pathway Commons (part 1 of 3)

NTRK1 interacts with AAAS (BioGRID) [PMID 25921289]; AAK1 (BioGRID) [PMID 25921289]; AARS1 (BioGRID) [PMID 25921289]; AARS2 (BioGRID) [PMID 25921289]; AASDHPPT (BioGRID) [PMID 25921289]; ABCB1 (BioGRID) [PMID 25921289]; ABCB7 (BioGRID) [PMID 25921289]; ABCC1 (BioGRID) [PMID 25921289]; ABCC3 (IntAct/BioGRID) [PMID 35384245]; ABCD1 (BioGRID) [PMID 25921289]; ABCD2 (BioGRID) [PMID 25921289]; ABCD3 (BioGRID) [PMID 25921289]; ABCE1 (BioGRID) [PMID 25921289]; ABCF1 (BioGRID) [PMID 25921289]; ABCF2 (BioGRID) [PMID 25921289]; ABCF3 (BioGRID) [PMID 25921289]; ABHD12 (IntAct/BioGRID) [PMID 35384245]; ABI2 (BioGRID) [PMID 25921289]; ABL1 (BioGRID/HPRD) [PMID 10679771, 10708759]; ABL2 (BioGRID) [PMID 25921289]; ACAA2 (BioGRID) [PMID 25921289]; ACACA (BioGRID) [PMID 25921289]; ACAD9 (BioGRID) [PMID 25921289]; ACADM (BioGRID) [PMID 25921289]; ACADVL (BioGRID) [PMID 25921289].
NTRK1 interacts with ACAT1 (BioGRID) [PMID 25921289]; ACAT2 (BioGRID) [PMID 25921289]; ACBD3 (IntAct/BioGRID) [PMID 25921289, 35384245]; ACIN1 (BioGRID) [PMID 25921289]; ACLY (BioGRID) [PMID 25921289]; ACO1 (BioGRID) [PMID 25921289]; ACO2 (BioGRID) [PMID 25921289]; ACOT1 (BioGRID) [PMID 25921289]; ACOT2 (IntAct/BioGRID) [PMID 35384245]; ACOT7 (BioGRID) [PMID 25921289]; ACSL1 (BioGRID) [PMID 25921289]; ACSL3 (BioGRID) [PMID 25921289]; ACTA1 (BioGRID) [PMID 25921289]; ACTL6A (BioGRID) [PMID 25921289]; ACTN1 (BioGRID) [PMID 25921289]; ACTN4 (BioGRID) [PMID 25921289]; ACTR1A (BioGRID) [PMID 25921289]; ACTR2 (BioGRID) [PMID 25921289]; ACTR3 (BioGRID) [PMID 25921289]; ACVR1B (BioGRID) [PMID 25921289]; ADAR (BioGRID) [PMID 25921289]; ADD1 (BioGRID) [PMID 25921289]; ADGRL2 (BioGRID) [PMID 25921289]; ADNP (BioGRID) [PMID 25921289]; ADSL (BioGRID) [PMID 25921289].
NTRK1 interacts with AFDN (BioGRID) [PMID 25921289]; AFG2A (BioGRID) [PMID 25921289]; AFG2B (BioGRID) [PMID 25921289]; AFG3L2 (IntAct/BioGRID) [PMID 25921289, 35384245]; AFTPH (BioGRID) [PMID 25921289]; AGAP3 (BioGRID) [PMID 25921289]; AGK (BioGRID) [PMID 25921289]; AGL (BioGRID) [PMID 25921289]; AGO2 (BioGRID) [PMID 25921289]; AGPS (BioGRID) [PMID 25921289]; AHCY (BioGRID) [PMID 25921289]; AHSA1 (BioGRID) [PMID 25921289]; AIFM1 (BioGRID) [PMID 25921289]; AIMP1 (BioGRID) [PMID 25921289]; AIMP2 (BioGRID) [PMID 25921289]; AIP (IntAct/BioGRID) [PMID 35384245]; AK2 (BioGRID) [PMID 25921289]; AKAP1 (BioGRID) [PMID 25921289]; AKAP8L (BioGRID) [PMID 25921289]; AKR1B1 (BioGRID) [PMID 25921289]; ALCAM (BioGRID) [PMID 25921289]; ALDH16A1 (BioGRID) [PMID 25921289]; ALDH18A1 (BioGRID) [PMID 25921289]; ALDH1B1 (BioGRID) [PMID 25921289]; ALDH2 (BioGRID) [PMID 25921289].
NTRK1 interacts with ALDH3A2 (IntAct/BioGRID) [PMID 35384245]; ALDOA (BioGRID) [PMID 25921289]; ALDOC (BioGRID) [PMID 25921289]; ALG1 (IntAct/BioGRID) [PMID 35384245]; ALYREF (BioGRID) [PMID 25921289]; AMFR (BioGRID) [PMID 25921289]; AMPD2 (BioGRID) [PMID 25921289]; ANAPC1 (BioGRID) [PMID 25921289]; ANK2 (BioGRID) [PMID 25921289]; ANKFY1 (BioGRID) [PMID 25921289]; ANKLE2 (BioGRID) [PMID 25921289]; ANKRD13A (BioGRID) [PMID 25921289]; ANKRD17 (BioGRID) [PMID 25921289]; ANKRD28 (BioGRID) [PMID 25921289]; ANKRD44 (BioGRID) [PMID 25921289]; ANP32A (BioGRID) [PMID 25921289]; ANP32B (BioGRID) [PMID 25921289]; ANXA11 (BioGRID) [PMID 25921289]; ANXA2 (BioGRID) [PMID 25921289]; ANXA5 (BioGRID) [PMID 25921289]; ANXA6 (BioGRID) [PMID 25921289]; AP1B1 (BioGRID) [PMID 25921289]; AP1G1 (BioGRID) [PMID 25921289]; AP1M1 (BioGRID) [PMID 25921289]; AP2A1 (BioGRID) [PMID 25921289].
NTRK1 interacts with AP2A2 (BioGRID) [PMID 25921289]; AP2B1 (BioGRID) [PMID 25921289]; AP3B1 (BioGRID) [PMID 25921289]; AP3B2 (BioGRID) [PMID 25921289]; AP3D1 (BioGRID) [PMID 25921289]; AP3M1 (BioGRID) [PMID 25921289]; APEH (BioGRID) [PMID 25921289]; APEX1 (BioGRID) [PMID 25921289]; API5 (BioGRID) [PMID 25921289]; APMAP (IntAct/BioGRID) [PMID 25921289, 35384245]; APP (IntAct) [PMID 28197073]; APPL1 (IntAct/BioGRID) [PMID 25921289, 35384245]; APPL2 (BioGRID) [PMID 25921289]; AQR (BioGRID) [PMID 25921289]; ARAP1 (BioGRID) [PMID 25921289]; ARAP3 (BioGRID) [PMID 25921289]; ARCN1 (IntAct/BioGRID) [PMID 25921289, 35384245]; ARF4 (IntAct/BioGRID) [PMID 35384245]; ARFGAP3 (IntAct/BioGRID) [PMID 35384245]; ARFGEF1 (BioGRID) [PMID 25921289]; ARG1 (BioGRID) [PMID 25921289]; ARGLU1 (BioGRID) [PMID 25921289]; ARHGAP17 (BioGRID) [PMID 25921289]; ARHGAP32 (IntAct/BioGRID/HPRD) [PMID 12446789, 25921289, 35384245]; ARHGAP35 (BioGRID) [PMID 25921289].
NTRK1 interacts with ARHGDIA (BioGRID) [PMID 25921289]; ARHGEF1 (BioGRID) [PMID 25921289]; ARHGEF10 (IntAct/BioGRID) [PMID 35384245]; ARHGEF11 (BioGRID) [PMID 25921289]; ARHGEF12 (BioGRID) [PMID 25921289]; ARHGEF2 (BioGRID) [PMID 25921289]; ARHGEF40 (BioGRID) [PMID 25921289]; ARHGEF7 (BioGRID) [PMID 25921289]; ARID4B (BioGRID) [PMID 25921289]; ARIH2 (BioGRID) [PMID 25921289]; ARPC1B (BioGRID) [PMID 25921289]; ARPC2 (BioGRID) [PMID 25921289]; ARVCF (BioGRID) [PMID 25921289]; ASAP1 (BioGRID) [PMID 25921289]; ASAP2 (BioGRID) [PMID 25921289]; ASCC2 (BioGRID) [PMID 25921289]; ASCC3 (BioGRID) [PMID 25921289]; ASNS (BioGRID) [PMID 25921289]; ASPSCR1 (BioGRID) [PMID 25921289]; ATAD3A (BioGRID) [PMID 25921289]; ATAD3B (IntAct/BioGRID) [PMID 25921289, 35384245]; ATF1 (BioGRID) [PMID 25921289]; ATG2B (BioGRID) [PMID 25921289]; ATG7 (BioGRID) [PMID 25921289]; ATIC (BioGRID) [PMID 25921289].
NTRK1 interacts with ATL1 (BioGRID) [PMID 25921289]; ATL2 (BioGRID) [PMID 25921289]; ATL3 (BioGRID) [PMID 25921289]; ATP12A (BioGRID) [PMID 25921289]; ATP13A1 (BioGRID) [PMID 25921289]; ATP1A1 (IntAct/BioGRID) [PMID 25921289, 35384245]; ATP1A3 (BioGRID) [PMID 25921289]; ATP1B1 (BioGRID) [PMID 25921289]; ATP2A2 (IntAct/BioGRID) [PMID 25921289, 35384245]; ATP2B1 (IntAct/BioGRID) [PMID 25921289, 35384245]; ATP2C1 (BioGRID) [PMID 25921289]; ATP5F1A (BioGRID) [PMID 25921289]; ATP5F1B (BioGRID) [PMID 25921289]; ATP5F1C (IntAct/BioGRID) [PMID 25921289, 35384245]; ATP6V0A1 (BioGRID) [PMID 25921289]; ATP6V1A (BioGRID) [PMID 25921289]; ATP6V1B2 (BioGRID) [PMID 25921289]; ATP7A (BioGRID) [PMID 25921289]; ATXN1L (BioGRID) [PMID 25921289]; ATXN2 (BioGRID) [PMID 25921289]; ATXN2L (BioGRID) [PMID 25921289]; AUP1 (BioGRID) [PMID 25921289]; AVL9 (BioGRID) [PMID 25921289]; BAG2 (IntAct/BioGRID) [PMID 35384245]; BAG5 (IntAct/BioGRID) [PMID 35384245].
NTRK1 interacts with BAG6 (BioGRID) [PMID 25921289]; BAIAP2 (IntAct/BioGRID) [PMID 35384245]; BCAP31 (BioGRID) [PMID 25921289]; BCCIP (BioGRID) [PMID 25921289]; BCLAF1 (BioGRID) [PMID 25921289]; BCR (BioGRID) [PMID 25921289]; BEND3 (BioGRID) [PMID 25921289]; BICD1 (BioGRID) [PMID 25921289]; BLVRA (BioGRID) [PMID 25921289]; BOP1 (BioGRID) [PMID 25921289]; BRAT1 (BioGRID) [PMID 25921289]; BRD3 (BioGRID) [PMID 25921289]; BRIX1 (BioGRID) [PMID 25921289]; BSG (BioGRID) [PMID 25921289]; BTAF1 (BioGRID) [PMID 25921289]; BTN1A1 (BioGRID) [PMID 25921289]; BUB3 (BioGRID) [PMID 25921289]; BZW1 (BioGRID) [PMID 25921289]; BZW2 (BioGRID) [PMID 25921289]; C1QBP (BioGRID) [PMID 25921289]; C1orf226 (IntAct/BioGRID) [PMID 35384245]; C2CD5 (BioGRID) [PMID 25921289]; C7 (BioGRID) [PMID 25921289]; C7orf50 (BioGRID) [PMID 25921289]; CACTIN (BioGRID) [PMID 25921289].
NTRK1 interacts with CACYBP (IntAct/BioGRID) [PMID 25921289, 35384245]; CAD (IntAct/BioGRID) [PMID 25921289, 35384245]; CALD1 (BioGRID) [PMID 25921289]; CALR (BioGRID) [PMID 25921289]; CALU (BioGRID) [PMID 25921289]; CAMSAP1 (BioGRID) [PMID 25921289]; CAMSAP2 (BioGRID) [PMID 25921289]; CAND1 (BioGRID) [PMID 25921289]; CANX (IntAct/BioGRID) [PMID 25921289, 35384245]; CAP1 (BioGRID) [PMID 25921289]; CAPN1 (BioGRID) [PMID 25921289]; CAPN2 (BioGRID) [PMID 25921289]; CAPN7 (BioGRID) [PMID 25921289]; CAPRIN1 (BioGRID) [PMID 25921289]; CAPZA1 (BioGRID) [PMID 25921289]; CAPZB (BioGRID) [PMID 25921289]; CARM1 (BioGRID) [PMID 25921289]; CARS1 (BioGRID) [PMID 25921289]; CASK (BioGRID) [PMID 25921289]; CAT (BioGRID) [PMID 25921289]; CAV1 (BioGRID/HPRD) [PMID 9867838]; CBL (IntAct/BioGRID) [PMID 21570973, 25921289]; CBLB (BioGRID) [PMID 25921289]; CBR1 (BioGRID) [PMID 25921289]; CBS (BioGRID) [PMID 25921289].
NTRK1 interacts with CCAR1 (BioGRID) [PMID 25921289]; CCAR2 (BioGRID) [PMID 25921289]; CCDC124 (BioGRID) [PMID 25921289]; CCDC47 (BioGRID) [PMID 25921289]; CCDC6 (BioGRID) [PMID 25921289]; CCDC88A (BioGRID) [PMID 25921289]; CCDC93 (BioGRID) [PMID 25921289]; CCNT1 (BioGRID) [PMID 25921289]; CCP110 (BioGRID) [PMID 25921289]; CCT2 (BioGRID) [PMID 25921289]; CCT3 (BioGRID) [PMID 25921289]; CCT4 (BioGRID) [PMID 25921289]; CCT5 (BioGRID) [PMID 25921289]; CCT6A (BioGRID) [PMID 25921289]; CCT7 (BioGRID) [PMID 25921289]; CCT8 (BioGRID) [PMID 25921289]; CD2BP2 (BioGRID) [PMID 25921289]; CDC27 (BioGRID) [PMID 25921289]; CDC37 (IntAct/BioGRID) [PMID 20663926, 25921289, 35384245]; CDC42BPA (BioGRID) [PMID 25921289]; CDC42BPB (BioGRID) [PMID 25921289]; CDC45 (BioGRID) [PMID 25921289]; CDC5L (BioGRID) [PMID 25921289]; CDC73 (BioGRID) [PMID 25921289]; CDCA3 (IntAct/BioGRID) [PMID 35384245].
NTRK1 interacts with CDH2 (BioGRID) [PMID 25921289]; CDIPT (IntAct/BioGRID) [PMID 35384245]; CDK1 (BioGRID) [PMID 25921289]; CDK11B (BioGRID) [PMID 25921289]; CDK13 (BioGRID) [PMID 25921289]; CDK2 (BioGRID) [PMID 25921289]; CDK4 (BioGRID) [PMID 25921289]; CDK5 (BioGRID) [PMID 25921289]; CDK6 (BioGRID) [PMID 25921289]; CEBPZ (BioGRID) [PMID 25921289]; CENPH (IntAct/BioGRID) [PMID 35384245]; CEP131 (BioGRID) [PMID 25921289]; CEP170 (BioGRID) [PMID 25921289]; CEP97 (BioGRID) [PMID 25921289]; CERK (BioGRID) [PMID 25921289]; CFL1 (BioGRID) [PMID 25921289]; CHCHD3 (BioGRID) [PMID 25921289]; CHD1 (BioGRID) [PMID 25921289]; CHD1L (BioGRID) [PMID 25921289]; CHD4 (BioGRID) [PMID 25921289]; CHERP (BioGRID) [PMID 25921289]; CHGA (BioGRID) [PMID 25921289]; CHORDC1 (IntAct/BioGRID) [PMID 35384245]; CHTF18 (BioGRID) [PMID 25921289]; CHUK (BioGRID) [PMID 25921289].
NTRK1 interacts with CIC (BioGRID) [PMID 25921289]; CIP2A (BioGRID) [PMID 25921289]; CKAP4 (IntAct/BioGRID) [PMID 25921289, 35384245]; CKAP5 (BioGRID) [PMID 25921289]; CKB (BioGRID) [PMID 25921289]; CKMT1A (BioGRID) [PMID 25921289]; CKMT1B (BioGRID) [PMID 25921289]; CLASP1 (BioGRID) [PMID 25921289]; CLASP2 (BioGRID) [PMID 25921289]; CLCC1 (IntAct/BioGRID) [PMID 35384245]; CLCN5 (BioGRID) [PMID 25921289]; CLGN (BioGRID) [PMID 25921289]; CLIC1 (BioGRID) [PMID 25921289]; CLIC4 (BioGRID) [PMID 25921289]; CLINT1 (BioGRID) [PMID 25921289]; CLN6 (IntAct/BioGRID) [PMID 35384245]; CLNS1A (IntAct/BioGRID) [PMID 25921289, 35384245]; CLPB (BioGRID) [PMID 25921289]; CLPTM1 (BioGRID) [PMID 25921289]; CLPTM1L (BioGRID) [PMID 25921289]; CLPX (BioGRID) [PMID 25921289]; CLTA (BioGRID) [PMID 25921289]; CLTC (BioGRID) [PMID 25921289]; CLUH (BioGRID) [PMID 25921289]; CMTR1 (BioGRID) [PMID 25921289].
NTRK1 interacts with CNN3 (BioGRID) [PMID 25921289]; CNNM3 (IntAct/BioGRID) [PMID 35384245]; CNOT1 (BioGRID) [PMID 25921289]; CNOT3 (BioGRID) [PMID 25921289]; CNOT9 (BioGRID) [PMID 25921289]; CNP (IntAct/BioGRID) [PMID 25921289, 35384245]; COG1 (BioGRID) [PMID 25921289]; COG2 (BioGRID) [PMID 25921289]; COG3 (BioGRID) [PMID 25921289]; COG4 (BioGRID) [PMID 25921289]; COG5 (BioGRID) [PMID 25921289]; COG7 (BioGRID) [PMID 25921289]; COLGALT1 (BioGRID) [PMID 25921289]; COPA (IntAct/BioGRID) [PMID 25921289, 35384245]; COPB1 (IntAct/BioGRID) [PMID 25921289, 35384245]; COPB2 (IntAct/BioGRID) [PMID 25921289, 35384245]; COPE (IntAct/BioGRID) [PMID 25921289, 35384245]; COPG1 (BioGRID) [PMID 25921289]; COPG2 (BioGRID) [PMID 25921289]; COPS3 (BioGRID) [PMID 25921289]; COPS4 (BioGRID) [PMID 25921289]; COPS5 (BioGRID) [PMID 25921289]; COPS6 (BioGRID) [PMID 25921289]; CORO7 (BioGRID) [PMID 25921289]; CPD (BioGRID) [PMID 25921289].
NTRK1 interacts with CPNE1 (BioGRID) [PMID 25921289]; CPNE3 (BioGRID) [PMID 25921289]; CPSF1 (BioGRID) [PMID 25921289]; CPSF2 (BioGRID) [PMID 25921289]; CPSF3 (BioGRID) [PMID 25921289]; CPSF6 (BioGRID) [PMID 25921289]; CPSF7 (BioGRID) [PMID 25921289]; CPT1A (BioGRID) [PMID 25921289]; CRACD (BioGRID) [PMID 25921289]; CRK (HPRD) [PMID 7509449]; CRKL (BioGRID/HPRD) [PMID 11466412, 25921289]; CRMP1 (BioGRID) [PMID 25921289]; CRNKL1 (BioGRID) [PMID 25921289]; CRYBG3 (IntAct/BioGRID) [PMID 35384245]; CS (BioGRID) [PMID 25921289]; CSDE1 (BioGRID) [PMID 25921289]; CSE1L (BioGRID) [PMID 25921289]; CSNK1A1 (BioGRID) [PMID 25921289]; CSNK1E (BioGRID) [PMID 25921289]; CSNK2A1 (BioGRID) [PMID 25921289]; CSNK2A2 (BioGRID) [PMID 25921289]; CSNK2B (BioGRID) [PMID 25921289]; CSTF3 (BioGRID) [PMID 25921289]; CTBP1 (BioGRID) [PMID 25921289]; CTNNA1 (BioGRID) [PMID 25921289].
NTRK1 interacts with CTNNA2 (BioGRID) [PMID 25921289]; CTNNB1 (IntAct/BioGRID) [PMID 25921289, 35384245]; CTNND1 (BioGRID) [PMID 25921289]; CTPS1 (BioGRID) [PMID 25921289]; CTPS2 (BioGRID) [PMID 25921289]; CTR9 (BioGRID) [PMID 25921289]; CTSB (IntAct/BioGRID) [PMID 35384245]; CTTN (BioGRID) [PMID 25921289]; CTTNBP2NL (BioGRID) [PMID 25921289]; CUL1 (BioGRID) [PMID 25921289]; CUL2 (BioGRID) [PMID 25921289]; CUL3 (BioGRID) [PMID 25921289]; CUL4B (BioGRID) [PMID 25921289]; CUL5 (BioGRID) [PMID 25921289]; CUX1 (BioGRID) [PMID 25921289]; CWC22 (BioGRID) [PMID 25921289]; CWF19L2 (BioGRID) [PMID 25921289]; CXCR6 (BioGRID) [PMID 25921289]; CYC1 (BioGRID) [PMID 25921289]; CYFIP1 (BioGRID) [PMID 25921289]; CYFIP2 (BioGRID) [PMID 25921289]; DAB2IP (BioGRID) [PMID 25921289]; DAP3 (BioGRID) [PMID 25921289]; DARS1 (BioGRID) [PMID 25921289]; DARS2 (BioGRID) [PMID 25921289].
NTRK1 interacts with DBH (BioGRID) [PMID 25921289]; DBN1 (BioGRID) [PMID 25921289]; DBNL (BioGRID) [PMID 25921289]; DBR1 (BioGRID) [PMID 25921289]; DCAF1 (BioGRID) [PMID 25921289]; DCAF6 (BioGRID) [PMID 36688959]; DCD (BioGRID) [PMID 25921289]; DCK (BioGRID) [PMID 25921289]; DCP1A (BioGRID) [PMID 25921289]; DCPS (BioGRID) [PMID 25921289]; DCTN1 (BioGRID) [PMID 25921289]; DCTN2 (BioGRID) [PMID 25921289]; DCTN4 (BioGRID) [PMID 25921289]; DCX (BioGRID) [PMID 25921289]; DDB1 (BioGRID) [PMID 25921289]; DDOST (BioGRID) [PMID 25921289]; DDR2 (BioGRID) [PMID 25921289]; DDX1 (BioGRID) [PMID 25921289]; DDX10 (BioGRID) [PMID 25921289]; DDX17 (BioGRID) [PMID 25921289]; DDX18 (BioGRID) [PMID 25921289]; DDX19A (BioGRID) [PMID 25921289]; DDX20 (BioGRID) [PMID 25921289]; DDX21 (BioGRID) [PMID 25921289]; DDX23 (BioGRID) [PMID 25921289].
NTRK1 interacts with DDX24 (BioGRID) [PMID 25921289]; DDX27 (BioGRID) [PMID 25921289]; DDX28 (BioGRID) [PMID 25921289]; DDX31 (BioGRID) [PMID 25921289]; DDX39A (BioGRID) [PMID 25921289]; DDX39B (BioGRID) [PMID 25921289]; DDX3X (BioGRID) [PMID 25921289]; DDX41 (BioGRID) [PMID 25921289]; DDX42 (BioGRID) [PMID 25921289]; DDX46 (BioGRID) [PMID 25921289]; DDX5 (BioGRID) [PMID 25921289]; DDX55 (BioGRID) [PMID 25921289]; DDX56 (BioGRID) [PMID 25921289]; DDX6 (BioGRID) [PMID 25921289]; DECR1 (BioGRID) [PMID 25921289]; DEPDC1B (IntAct/BioGRID) [PMID 35384245]; DFFA (BioGRID) [PMID 25921289]; DGKE (IntAct/BioGRID) [PMID 35384245]; DHTKD1 (BioGRID) [PMID 25921289]; DHX15 (BioGRID) [PMID 25921289]; DHX16 (BioGRID) [PMID 25921289]; DHX29 (BioGRID) [PMID 25921289]; DHX30 (BioGRID) [PMID 25921289]; DHX36 (BioGRID) [PMID 25921289]; DHX38 (BioGRID) [PMID 25921289].
NTRK1 interacts with DHX40 (BioGRID) [PMID 25921289]; DHX57 (BioGRID) [PMID 25921289]; DHX8 (BioGRID) [PMID 25921289]; DHX9 (BioGRID) [PMID 25921289]; DIAPH1 (BioGRID) [PMID 25921289]; DICER1 (BioGRID) [PMID 25921289]; DIP2B (BioGRID) [PMID 25921289]; DIS3 (BioGRID) [PMID 25921289]; DIS3L2 (BioGRID) [PMID 25921289]; DKC1 (BioGRID) [PMID 25921289]; DLAT (BioGRID) [PMID 25921289]; DLD (BioGRID) [PMID 25921289]; DLG1 (BioGRID) [PMID 25921289]; DLG5 (IntAct/BioGRID) [PMID 35384245]; DLGAP5 (BioGRID) [PMID 25921289]; DNAAF5 (BioGRID) [PMID 25921289]; DNAJA1 (IntAct/BioGRID) [PMID 25921289, 35384245]; DNAJA2 (IntAct/BioGRID) [PMID 25921289, 35384245]; DNAJA3 (IntAct/BioGRID/HPRD) [PMID 15753086, 35384245]; DNAJB1 (BioGRID) [PMID 25921289]; DNAJB11 (BioGRID) [PMID 25921289]; DNAJB12 (IntAct/BioGRID) [PMID 35384245]; DNAJB6 (BioGRID) [PMID 25921289]; DNAJC10 (BioGRID) [PMID 25921289]; DNAJC11 (BioGRID) [PMID 25921289].
NTRK1 interacts with DNAJC13 (BioGRID) [PMID 25921289]; DNAJC2 (BioGRID) [PMID 25921289]; DNAJC7 (IntAct/BioGRID) [PMID 25921289, 35384245]; DNAJC9 (BioGRID) [PMID 25921289]; DNM1 (BioGRID) [PMID 25921289]; DNM1L (BioGRID) [PMID 25921289]; DNM2 (BioGRID) [PMID 25921289]; DNMT1 (BioGRID) [PMID 25921289]; DOCK1 (BioGRID) [PMID 25921289]; DOCK4 (BioGRID) [PMID 25921289]; DOCK7 (BioGRID) [PMID 25921289]; DPM1 (IntAct/BioGRID) [PMID 25921289, 35384245]; DPP3 (BioGRID) [PMID 25921289]; DPP9 (BioGRID) [PMID 25921289]; DPYSL2 (BioGRID) [PMID 25921289]; DPYSL3 (BioGRID) [PMID 25921289]; DPYSL4 (BioGRID) [PMID 25921289]; DPYSL5 (BioGRID) [PMID 25921289]; DRG1 (BioGRID) [PMID 25921289]; DSC1 (BioGRID) [PMID 25921289]; DSC2 (IntAct/BioGRID) [PMID 35384245]; DSG1 (BioGRID) [PMID 25921289]; DSG2 (IntAct/BioGRID) [PMID 35384245]; DSP (BioGRID) [PMID 25921289]; DST (IntAct/BioGRID) [PMID 35384245].
NTRK1 interacts with DVL2 (BioGRID) [PMID 25921289]; DVL3 (BioGRID) [PMID 25921289]; DYNC1H1 (BioGRID) [PMID 25921289]; DYNC1I2 (BioGRID) [PMID 25921289]; DYNC1LI1 (BioGRID) [PMID 25921289]; DYNC1LI2 (BioGRID) [PMID 25921289]; DYNLL1 (HPRD) [PMID 11157096]; DYRK1A (BioGRID) [PMID 25921289]; EARS2 (BioGRID) [PMID 25921289]; ECH1 (BioGRID) [PMID 25921289]; ECHS1 (BioGRID) [PMID 25921289]; ECPAS (BioGRID) [PMID 25921289]; EDC3 (BioGRID) [PMID 25921289]; EDC4 (BioGRID) [PMID 25921289]; EDEM3 (BioGRID) [PMID 25921289]; EEF1A1 (BioGRID) [PMID 25921289]; EEF1B2 (BioGRID) [PMID 25921289]; EEF1D (BioGRID) [PMID 25921289]; EEF1G (BioGRID) [PMID 25921289]; EEF2 (BioGRID) [PMID 25921289]; EFL1 (BioGRID) [PMID 25921289]; EFTUD2 (BioGRID) [PMID 25921289]; EGFR (BioGRID) [PMID 25921289]; EGR1 (BioGRID) [PMID 18378044]; EHD1 (BioGRID) [PMID 25921289].
NTRK1 interacts with EHD4 (BioGRID) [PMID 25921289]; EHHADH (BioGRID) [PMID 25921289]; EIF2A (BioGRID) [PMID 25921289]; EIF2AK2 (BioGRID) [PMID 25921289]; EIF2B1 (BioGRID) [PMID 25921289]; EIF2B4 (BioGRID) [PMID 25921289]; EIF2B5 (BioGRID) [PMID 25921289]; EIF2S1 (BioGRID) [PMID 25921289]; EIF2S2 (BioGRID) [PMID 25921289]; EIF2S3 (BioGRID) [PMID 25921289]; EIF3A (BioGRID) [PMID 25921289]; EIF3B (BioGRID) [PMID 25921289]; EIF3C (BioGRID) [PMID 25921289]; EIF3D (BioGRID) [PMID 25921289]; EIF3E (BioGRID) [PMID 25921289]; EIF3F (BioGRID) [PMID 25921289]; EIF3G (BioGRID) [PMID 25921289]; EIF3H (BioGRID) [PMID 25921289]; EIF3I (BioGRID) [PMID 25921289]; EIF3J (BioGRID) [PMID 25921289]; EIF3L (BioGRID) [PMID 25921289]; EIF3M (BioGRID) [PMID 25921289]; EIF4A1 (BioGRID) [PMID 25921289]; EIF4A3 (BioGRID) [PMID 25921289]; EIF4B (BioGRID) [PMID 25921289].
NTRK1 interacts with EIF4E (BioGRID) [PMID 25921289]; EIF4G1 (BioGRID) [PMID 25921289]; EIF4G2 (BioGRID) [PMID 25921289]; EIF4G3 (BioGRID) [PMID 25921289]; EIF4H (BioGRID) [PMID 25921289]; EIF5 (BioGRID) [PMID 25921289]; EIF5B (BioGRID) [PMID 25921289]; EIF6 (BioGRID) [PMID 25921289]; ELAC2 (BioGRID) [PMID 25921289]; ELAVL1 (BioGRID) [PMID 25921289]; ELAVL3 (BioGRID) [PMID 25921289]; ELAVL4 (BioGRID) [PMID 25921289]; ELMO1 (BioGRID) [PMID 25921289]; ELOA (BioGRID) [PMID 25921289]; ELP1 (BioGRID) [PMID 25921289]; ELP2 (BioGRID) [PMID 25921289]; ELP3 (BioGRID) [PMID 25921289]; EMC1 (BioGRID) [PMID 25921289]; EMC2 (BioGRID) [PMID 25921289]; EMD (IntAct/BioGRID) [PMID 25921289, 35384245]; EML4 (BioGRID) [PMID 25921289]; EML5 (BioGRID) [PMID 25921289]; ENAH (BioGRID) [PMID 25921289]; ENO1 (BioGRID) [PMID 25921289]; ENO2 (BioGRID) [PMID 25921289].
NTRK1 interacts with EPB41 (BioGRID) [PMID 25921289]; EPB41L5 (IntAct/BioGRID) [PMID 25921289, 35384245]; EPHA2 (IntAct/BioGRID) [PMID 25921289, 35384245]; EPM2AIP1 (BioGRID) [PMID 25921289]; EPN1 (BioGRID) [PMID 25921289]; EPRS1 (BioGRID) [PMID 25921289]; EPS15 (BioGRID) [PMID 25921289]; EPS15L1 (BioGRID) [PMID 25921289]; ERBB2 (BioGRID) [PMID 30898150]; ERCC2 (BioGRID) [PMID 25921289]; ERCC4 (BioGRID) [PMID 25921289]; ERCC6L (BioGRID) [PMID 25921289]; ERGIC1 (BioGRID) [PMID 25921289]; ERLIN1 (BioGRID) [PMID 25921289]; ERLIN2 (BioGRID) [PMID 25921289]; ERO1A (BioGRID) [PMID 25921289]; ERP29 (BioGRID) [PMID 25921289]; ERP44 (BioGRID) [PMID 25921289]; ESD (BioGRID) [PMID 25921289]; ESYT1 (BioGRID) [PMID 25921289]; ESYT2 (BioGRID) [PMID 25921289]; ETFA (BioGRID) [PMID 25921289]; ETFB (BioGRID) [PMID 25921289]; EWSR1 (BioGRID) [PMID 25921289]; EXD2 (BioGRID) [PMID 25921289].
NTRK1 interacts with EXOC1 (BioGRID) [PMID 25921289]; EXOC2 (BioGRID) [PMID 25921289]; EXOC3 (BioGRID) [PMID 25921289]; EXOC4 (BioGRID) [PMID 25921289]; EXOC5 (BioGRID) [PMID 25921289]; EXOC6 (BioGRID) [PMID 25921289]; EXOC6B (BioGRID) [PMID 25921289]; EXOC7 (BioGRID) [PMID 25921289]; EXOC8 (BioGRID) [PMID 25921289]; EXOSC10 (BioGRID) [PMID 25921289]; EXOSC4 (BioGRID) [PMID 25921289]; EXOSC9 (BioGRID) [PMID 25921289]; EZR (BioGRID) [PMID 25921289]; FABP3 (BioGRID) [PMID 25921289]; FADS2 (BioGRID) [PMID 25921289]; FAF1 (BioGRID) [PMID 25921289]; FAM120A (BioGRID) [PMID 25921289]; FAM171A1 (IntAct/BioGRID) [PMID 25921289, 35384245]; FAM171A2 (IntAct/BioGRID) [PMID 35384245]; FAM91A1 (BioGRID) [PMID 25921289]; FAM98A (BioGRID) [PMID 25921289]; FAM98B (BioGRID) [PMID 25921289]; FANCD2 (BioGRID) [PMID 25921289]; FANCI (IntAct/BioGRID) [PMID 25921289, 35384245]; FARP1 (BioGRID) [PMID 25921289].
NTRK1 interacts with FARSA (BioGRID) [PMID 25921289]; FARSB (BioGRID) [PMID 25921289]; FASN (BioGRID) [PMID 25921289]; FASTKD5 (BioGRID) [PMID 25921289]; FBL (BioGRID) [PMID 25921289]; FBXL18 (BioGRID) [PMID 25921289]; FDPS (BioGRID) [PMID 25921289]; FEN1 (BioGRID) [PMID 25921289]; FERMT2 (BioGRID) [PMID 25921289]; FHOD1 (BioGRID) [PMID 25921289]; FIGNL1 (BioGRID) [PMID 25921289]; FIP1L1 (BioGRID) [PMID 25921289]; FKBP3 (BioGRID) [PMID 25921289]; FKBP4 (IntAct/BioGRID) [PMID 25921289, 35384245]; FKBP5 (IntAct/BioGRID) [PMID 25921289, 35384245]; FKBP8 (IntAct/BioGRID) [PMID 35384245]; FLII (BioGRID) [PMID 25921289]; FLNA (BioGRID) [PMID 25921289]; FMNL2 (BioGRID) [PMID 25921289]; FMNL3 (BioGRID) [PMID 25921289]; FMR1 (BioGRID) [PMID 25921289]; FOCAD (BioGRID) [PMID 25921289]; FOXK1 (BioGRID) [PMID 25921289]; FRS2 (BIND/IntAct/BioGRID/HPRD) [PMID 10092678, 10629055, 35384245]; FRS3 (BIND/HPRD) [PMID 10629055].
NTRK1 interacts with FSCN1 (BioGRID) [PMID 25921289]; FSD1 (BioGRID) [PMID 25921289]; FTSJ1 (IntAct/BioGRID) [PMID 35384245]; FTSJ3 (BioGRID) [PMID 25921289]; FUBP1 (BioGRID) [PMID 25921289]; FUBP3 (BioGRID) [PMID 25921289]; FUS (BioGRID) [PMID 25921289]; FXR1 (BioGRID) [PMID 25921289]; FXR2 (BioGRID) [PMID 25921289]; G3BP1 (BioGRID) [PMID 25921289]; G3BP2 (BioGRID) [PMID 25921289]; G6PD (BioGRID) [PMID 25921289]; GAA (BioGRID) [PMID 25921289]; GAB1 (IntAct/BioGRID) [PMID 25921289, 35384245]; GAB2 (BioGRID/HPRD) [PMID 11466412, 25921289]; GAK (BioGRID) [PMID 25921289]; GANAB (BioGRID) [PMID 25921289]; GAPDH (BioGRID) [PMID 25921289]; GAPVD1 (BioGRID) [PMID 25921289]; GAREM1 (BioGRID) [PMID 25921289]; GAREM2 (BioGRID) [PMID 25921289]; GARS1 (BioGRID) [PMID 25921289]; GART (BioGRID) [PMID 25921289]; GATAD2B (BioGRID) [PMID 25921289]; GBA1 (BioGRID) [PMID 25921289, 34644545].
NTRK1 interacts with GBF1 (BioGRID) [PMID 25921289]; GCN1 (BioGRID) [PMID 25921289]; GDAP1 (BioGRID) [PMID 25921289]; GDI1 (BioGRID) [PMID 25921289]; GEMIN4 (BioGRID) [PMID 25921289]; GEMIN5 (BioGRID) [PMID 25921289]; GET3 (BioGRID) [PMID 25921289]; GET4 (BioGRID) [PMID 25921289]; GFM1 (BioGRID) [PMID 25921289]; GFPT1 (BioGRID) [PMID 25921289]; GGA1 (BioGRID) [PMID 26446845]; GGA2 (BioGRID) [PMID 26446845]; GGA3 (BioGRID) [PMID 26446845]; GGH (BioGRID) [PMID 25921289]; GIGYF2 (BioGRID) [PMID 25921289]; GIPC1 (BIND/BioGRID/HPRD) [PMID 11251075]; GIT1 (BioGRID) [PMID 25921289]; GLDC (BioGRID) [PMID 25921289]; GLG1 (BioGRID) [PMID 25921289]; GLRX3 (BioGRID) [PMID 25921289]; GLUD1 (IntAct/BioGRID) [PMID 25921289, 35384245]; GMPS (BioGRID) [PMID 25921289]; GNA13 (BioGRID) [PMID 25921289]; GNAI3 (IntAct/BioGRID) [PMID 25921289, 35384245]; GNAO1 (BioGRID) [PMID 25921289].
NTRK1 interacts with GNAS (BioGRID) [PMID 25921289]; GNB1 (BioGRID) [PMID 25921289]; GNE (BioGRID) [PMID 25921289]; GNL1 (BioGRID) [PMID 25921289]; GNL2 (BioGRID) [PMID 25921289]; GNL3 (BioGRID) [PMID 25921289]; GNPAT (BioGRID) [PMID 25921289]; GOLGA2 (BioGRID) [PMID 25921289]; GOLGA3 (BioGRID) [PMID 25921289]; GOLIM4 (BioGRID) [PMID 25921289]; GOPC (IntAct/BioGRID) [PMID 35384245]; GORASP2 (IntAct/BioGRID) [PMID 35384245]; GOT2 (BioGRID) [PMID 25921289]; GPATCH4 (BioGRID) [PMID 25921289]; GPD2 (BioGRID) [PMID 25921289]; GPHN (BioGRID) [PMID 25921289]; GPI (BioGRID) [PMID 25921289]; GPKOW (BioGRID) [PMID 25921289]; GPRIN1 (BioGRID) [PMID 25921289]; GPS1 (BioGRID) [PMID 25921289]; GPSM1 (BioGRID) [PMID 25921289]; GRB2 (IntAct/BioGRID/HPRD) [PMID 10748052, 11733534, 25921289, 35384245]; GRK3 (BioGRID) [PMID 25921289]; GRN (BioGRID) [PMID 25921289]; GRPEL1 (BioGRID) [PMID 25921289].
NTRK1 interacts with GSDME (BioGRID) [PMID 25921289]; GSE1 (BioGRID) [PMID 25921289]; GSPT1 (BioGRID) [PMID 25921289]; GSR (BioGRID) [PMID 25921289]; GSTO1 (BioGRID) [PMID 25921289]; GSTP1 (BioGRID) [PMID 25921289]; GTF2F1 (BioGRID) [PMID 25921289]; GTF2F2 (BioGRID) [PMID 25921289]; GTF2I (BioGRID) [PMID 25921289]; GTF3C1 (BioGRID) [PMID 25921289]; GTF3C2 (BioGRID) [PMID 25921289]; GTF3C3 (BioGRID) [PMID 25921289]; GTF3C4 (BioGRID) [PMID 25921289]; GTF3C5 (BioGRID) [PMID 25921289]; GTPBP1 (BioGRID) [PMID 25921289]; GTPBP4 (BioGRID) [PMID 25921289]; GYS1 (BioGRID) [PMID 25921289]; H1-10 (BioGRID) [PMID 25921289]; H1-2 (BioGRID) [PMID 25921289]; H1-5 (BioGRID) [PMID 25921289]; H2BC13 (BioGRID) [PMID 25921289]; H3-4 (BIND) [PMID 15870692]; H4C1 (BIND/BioGRID) [PMID 15870692, 25921289]; H4C11 (BIND/BioGRID) [PMID 15870692, 25921289]; H4C12 (BIND/BioGRID) [PMID 15870692, 25921289].